Organism: Mus musculus
Source: Enrichr library MGI Mammalian Phenotype 2017
Set type: genes associated with a phenotype

Genes (19):
- Adgrg1 (adhesion G protein-coupled receptor G1)
- Aifm1 (apoptosis-inducing factor, mitochondrion-associated 1)
- Gm2a (GM2 ganglioside activator protein)
- Gnas (GNAS complex locus)
- Gnptab (N-acetylglucosamine-1-phosphate transferase, alpha and beta subunits)
- Grid2 (glutamate receptor, ionotropic, delta 2)
- Hgs (HGF-regulated tyrosine kinase substrate)
- Idua (iduronidase, alpha-L)
- Kcnj6 (potassium inwardly-rectifying channel, subfamily J, member 6)
- Kif14 (kinesin family member 14)
- Mid1 (midline 1)
- Plxnb2 (plexin B2)
- Pomk (protein-O-mannose kinase)
- Pura (purine rich element binding protein A)
- Reln (reelin)
- Sumf1 (sulfatase modifying factor 1)
- Trp53 (transformation related protein 53)
- Wnt1 (WNT family member 1)
- Zfp423 (zinc finger protein 423)

Gene set: MP:0004097 abnormal cerebellar cortex morphology
